GPCRs, Class B Secretin-like(Mus musculus)
Mus musculus (genes given as human orthologs), Harmonizome dataset WikiPathways Pathways 2014

Link: http://www.wikipathways.org/instance/WP456_r69131
Set type: pathway

Genes (22):
ADCYAP1R1, ADGRE1, ADGRE5, ADGRG2, ADGRL1, ADGRL2, ADGRL3, ADGRL4, CALCR, CALCRL, CRHR1, CRHR2, GCGR, GHRHR, GIPR, GLP1R, GLP2R, PTH1R, PTH2R, SCTR, VIPR1, VIPR2
